# Myofibromatosis

Organism: Homo sapiens
Source: Harmonizome dataset DisGeNET Gene-Disease Associations
Set type: disease
Association: gene-disease associations curated from genetic association studies
Measurement: genetic association by data aggregation from genome-wide association and other genetic association studies

Genes (19):
ACTB, ACVR1, CD34, COX8A, DES, ETV6, LRIT1, NDRG4, NOTCH3, NTRK3, PAM, PDGFRB, PECAM1, S100A1, S100B, SHCBP1, SMS, SMUG1, VIM

Link: https://www.disgenet.org/browser/0/1/0/C0206648
